GO term: neuron spine
Species: Danio rerio
Database: Gene Ontology annotations
Description: A small membranous protrusion, often ending in a bulbous head and attached to the neuron by a narrow stalk or neck.
Identifier: GO:0044309
Parent terms: is a neuron projection
Child terms with annotated genes: dendritic spine (59)
Aspect: cellular component
Evidence codes: IBA biological aspect of ancestor

Genes annotated directly (2):
- palm1b (paralemmin 1b): is active in, IBA
- palm1a (paralemmin 1a): is active in, IBA

Further genes annotated to more specific terms (57):
- abhd17aa (abhydrolase domain containing 17A, depalmitoylase a)
- abhd17ab (abhydrolase domain containing 17A, depalmitoylase b)
- abhd17c (abhydrolase domain containing 17C, depalmitoylase)
- abr (ABR activator of RhoGEF and GTPase)
- als2a (alsin Rho guanine nucleotide exchange factor ALS2 a)
- apba1a (amyloid beta precursor protein binding family A member 1a)
- apba1b (amyloid beta precursor protein binding family A member 1b)
- apba2a (amyloid beta precursor protein binding family A member 2a)
- apba2b (amyloid beta precursor protein binding family A member 2b)
- arhgap44a (Rho GTPase activating protein 44a)
- arhgap44b (Rho GTPase activating protein 44b)
- atp6ap2 (ATPase H+ transporting accessory protein 2)
- bcr (BCR activator of RhoGEF and GTPase)
- cpeb4a (cytoplasmic polyadenylation element binding protein 4a)
- cttn (cortactin)
- cttnbp2 (cortactin binding protein 2)
- dagla (diacylglycerol lipase, alpha)
- farp1 (FERM, ARH/RhoGEF and pleckstrin domain protein 1)
- gper1 (G protein-coupled estrogen receptor 1)
- gria2a (glutamate ionotropic receptor AMPA type subunit 2a)
- gria3b (glutamate ionotropic receptor AMPA type subunit 3b)
- grid1a (glutamate ionotropic receptor delta type subunit 1a)
- grid1b (glutamate ionotropic receptor delta type subunit 1b)
- grid2 (glutamate ionotropic receptor delta type subunit 2)
- grik6 (glutamate receptor, ionotropic, kainate 6)
- homer1b (homer scaffold protein 1b)
- kcna4 (potassium voltage-gated channel subfamily A member 4)
- kcnd1 (potassium voltage-gated channel subfamily D member 1)
- kcnd2 (potassium voltage-gated channel subfamily D member 2)
- kcnd3 (potassium voltage-gated channel subfamily D member 3)
- kif3b (kinesin family member 3B)
- lzts1 (leucine zipper, putative tumor suppressor 1)
- lzts3a (leucine zipper, putative tumor suppressor family member 3a)
- lzts3b (leucine zipper, putative tumor suppressor family member 3b)
- nos1 (nitric oxide synthase 1 (neuronal))
- nr1d1 (nuclear receptor subfamily 1, group d, member 1)
- palmda (palmdelphin a)
- ptchd4 (patched domain containing 4)
- ptena (phosphatase and tensin homolog A)
- ptenb (phosphatase and tensin homolog B)
- rhoac (ras homolog gene family, member Ac)
- rph3ab (rabphilin 3A homolog (mouse), b)
- sez6a (seizure related 6 homolog a)
- shank2b (SH3 and multiple ankyrin repeat domains 2b)
- shank3a (SH3 and multiple ankyrin repeat domains 3a)
- shank3b (SH3 and multiple ankyrin repeat domains 3b)
- shisa7a (shisa family member 7a)
- shisa7b (shisa family member 7)
- shisa9a (shisa family member 9a)
- shisa9b (shisa family member 9b)
- si:ch211-251b21.1 (si:ch211-251b21.1)
- si:dkey-33c9.6 (si:dkey-33c9.6)
- si:dkey-91m11.5 (si:dkey-91m11.5)
- sorcs2 (sortilin-related VPS10 domain containing receptor 2)
- srgap2 (SLIT-ROBO Rho GTPase activating protein 2)
- tenm2a (teneurin transmembrane protein 2a)
- tenm2b (teneurin transmembrane protein 2b)
